Pathway: SMAC(DIABLO)-mediated dissociation of IAP:caspase complexes
Species: Rattus norvegicus
Database: Reactome, Enrichment Map gene sets
Identifier: 10184325
Note: members projected from human orthologs

Genes (3):
- Diablol1 (diablo, IAP-binding mitochondrial protein like 1)
- Xiap (X-linked inhibitor of apoptosis)
- Casp7 (caspase 7)
